Transcription factor: ERF8 (AT1G53170) (part 1 of 2)
Species: Arabidopsis thaliana
Database: AGRIS AtRegNet

DAP-seq targets, PMID 27203113 (5261):
2-Cys Prx B, 3BETAHSD/D1, 4CL1, 4CL2, 4CL3, 4CL5, 4CL8, 5PTASE13, 5PTase14, A/N-InvF, AAE14, AAE3, AAE5, AAE7, AAP1, AAP3, AAP7, AAP8, AAT, ABA1, ABAP1, ABCA2, ABCB11, ABCB12, ABCB20,
ABCB21, ABCB28, ABCB29, ABCB3, ABCB9, ABCC14, ABCC4, ABCD2, ABCF1, ABCG1, ABCG11, ABCG12, ABCG16, ABCG18, ABCG19, ABCG21, ABCG22, ABCG25, ABCG26, ABCG31, ABCG32, ABCG4, ABCG40, ABCG7, ABCG8,
ABCI7, ABF1, ABI1, ABI4, ABI5, ABO5, ABR1, ABS2, ACA10, ACBP2, ACC1, ACD1, ACD11, ACD2, ACDO1, ACI1, ACO2, ACOS5, ACS2, ACX2, ADC1, ADC2, ADF5, ADK, ADK1,
ADL6, ADNT1, ADS1, ADS2, ADSS, ADT2, ADT4, ADT5, ADT6, AFB4, AFH1, AFH14, AFP1, AFP2, AFR, AGC1.7, AGC2-1, AGD6, AGD7, AGG3, AGL39, AGL41, AGL93, AGL96, AGL97,
AGO1, AGO10, AGO2, AGO3, AGO5, AGP1, AGP10, AGP11, AGP15, AGP16, AGP20, AGP21, AGP22, AGP23, AGP25, AGP27, AGP4, AGP6, AGP7, AGT2, AGY1, AHG1, AHG2, AHL1, AHL18,
AHL19, AHL20, AHL22, AIF1, AIL5, AILP1, AIR12, AIRP1, AK-HSDH II, AK-LYS1, AKINBETA1, AKN2, AKR4C11, AKRP, AlaAT1, ALATS, ALB4, ALE1, ALIS1, ALKBH2, ALN, ALPHA DOX2, AMK2, AMP1, AMR1,
AMT1;3, AMT1;4, AMT2, AN, ANK1, ANL2, ANT1, AOC2, AOC3, AOC4, AOR, AOX1A, AOX2, AP1, AP2, AP4.3A, APA1, APC6, APC8, APE1, APE2, APEM9, APG1, APL, APRR2,
APS1, APS3, APS4, APT5, APTX, APY1, APY2, AR401, ARA12, ARA4, ARC5, ARC6, ARF10, ARF16, ARGOS, ARI8, ARIA, ARL1, ARO2, ARP6, ARR3, ARR4, AS2, ASA2, ASG3,
ASHR2, ASIL2, ASPG1, ASPGA1, AT-HF, AT-HSFA5, AT-HSFB2B, AT-IE, At17.1, AT1G01180, AT1G01250, AT1G01300, AT1G01310, AT1G01320, AT1G01350, AT1G01390, AT1G01453, AT1G01490, AT1G01500, AT1G01540, AT1G01570, AT1G01730, AT1G01770, AT1G01810, AT1G01910,
AT1G01930, AT1G01980, AT1G01990, AT1G02060, AT1G02110, AT1G02150, AT1G02330, AT1G02370, AT1G02391, AT1G02405, AT1G02550, AT1G02650, AT1G02660, AT1G02681, AT1G02700, AT1G02710, AT1G02810, AT1G02890, AT1G02960, AT1G02965, AT1G03050, AT1G03140, AT1G03220, AT1G03230, AT1G03250,
AT1G03260, AT1G03270, AT1G03320, AT1G03440, AT1G03540, AT1G03687, AT1G03730, AT1G03760, AT1G03830, AT1G03890, AT1G04000, AT1G04140, AT1G04300, AT1G04330, AT1G04360, AT1G04420, AT1G04445, AT1G04480, AT1G04590, AT1G04660, AT1G04778, AT1G04800, AT1G04930, AT1G05020, AT1G05060,
AT1G05070, AT1G05135, AT1G05270, AT1G05280, AT1G05291, AT1G05310, AT1G05370, AT1G05380, AT1G05770, AT1G05790, AT1G05805, AT1G05930, AT1G06002, AT1G06020, AT1G06030, AT1G06240, AT1G06330, AT1G06370, AT1G06380, AT1G06420, AT1G06720, AT1G06760, AT1G06840, AT1G06880, AT1G06900,
AT1G06980, AT1G07030, AT1G07128, AT1G07135, AT1G07160, AT1G07200, AT1G07280, AT1G07400, AT1G07473, AT1G07710, AT1G07728, AT1G07830, AT1G07901, AT1G08050, AT1G08170, AT1G08180, AT1G08210, AT1G08280, AT1G08315, AT1G08340, AT1G08410, AT1G08750, AT1G08845, AT1G09010, AT1G09176,
AT1G09200, AT1G09250, AT1G09400, AT1G09470, AT1G09520, AT1G09740, AT1G09750, AT1G10020, AT1G10140, AT1G10300, AT1G10320, AT1G10350, AT1G10390, AT1G10410, AT1G10580, AT1G10640, AT1G10770, AT1G10850, AT1G10880, AT1G10990, AT1G11040, AT1G11070, AT1G11210, AT1G11220, AT1G11265,
AT1G11360, AT1G11380, AT1G11440, AT1G11540, AT1G11560, AT1G11655, AT1G11670, AT1G11700, AT1G11710, AT1G11740, AT1G11770, AT1G11850, AT1G11930, AT1G11940, AT1G12000, AT1G12020, AT1G12030, AT1G12130, AT1G12230, AT1G12250, AT1G12320, AT1G12330, AT1G12380, AT1G12440, AT1G12500,
AT1G12570, AT1G12630, AT1G12730, AT1G12800, AT1G12810, AT1G12990, AT1G13360, AT1G13380, AT1G13390, AT1G13609, AT1G13610, AT1G13670, AT1G13820, AT1G13990, AT1G14010, AT1G14230, AT1G14270, AT1G14330, AT1G14345, AT1G14430, AT1G14450, AT1G14470, AT1G14490, AT1G14590, AT1G14670,
AT1G14730, AT1G14780, AT1G14810, AT1G14890, AT1G14970, AT1G15002, AT1G15010, AT1G15130, AT1G15140, AT1G15165, AT1G15200, AT1G15230, AT1G15400, AT1G15530, AT1G15710, AT1G15730, AT1G15800, AT1G15825, AT1G15830, AT1G15840, AT1G15900, AT1G16310, AT1G16445, AT1G16500, AT1G16510,
AT1G16550, AT1G16650, AT1G16840, AT1G16850, AT1G16870, AT1G17160, AT1G17345, AT1G17430, AT1G17450, AT1G17520, AT1G17620, AT1G17640, AT1G17665, AT1G17680, AT1G17744, AT1G18030, AT1G18210, AT1G18265, AT1G18280, AT1G18680, AT1G18830, AT1G18940, AT1G19000, AT1G19020, AT1G19110,
AT1G19170, AT1G19190, AT1G19210, AT1G19230, AT1G19240, AT1G19320, AT1G19380, AT1G19460, AT1G19480, AT1G19490, AT1G19560, AT1G19620, AT1G19650, AT1G19810, AT1G19960, AT1G19970, AT1G20030, AT1G20070, AT1G20110, AT1G20290, AT1G20310, AT1G20370, AT1G20480, AT1G20490, AT1G20550,
AT1G20670, AT1G20740, AT1G20823, AT1G20910, AT1G20925, AT1G20940, AT1G20990, AT1G21010, AT1G21050, AT1G21140, AT1G21327, AT1G21350, AT1G21440, AT1G21475, AT1G21520, AT1G21560, AT1G21580, AT1G21670, AT1G21680, AT1G21695, AT1G21730, AT1G21770, AT1G21920, AT1G22030, AT1G22110,
AT1G22190, AT1G22230, AT1G22330, AT1G22350, AT1G22410, AT1G22460, AT1G22540, AT1G22550, AT1G22600, AT1G22610, AT1G22680, AT1G22810, AT1G22882, AT1G23000, AT1G23040, AT1G23170, AT1G23201, AT1G23205, AT1G23300, AT1G23390, AT1G23710, AT1G23790, AT1G24095, AT1G24110, AT1G24140,
AT1G24290, AT1G24310, AT1G24350, AT1G24480, AT1G24530, AT1G24610, AT1G25370, AT1G25400, AT1G25472, AT1G25510, AT1G25530, AT1G26090, AT1G26100, AT1G26450, AT1G27040, AT1G27050, AT1G27060, AT1G27090, AT1G27100, AT1G27120, AT1G27210, AT1G27420, AT1G27470, AT1G27590, AT1G27690,
AT1G27710, AT1G27880, AT1G27930, AT1G28140, AT1G28390, AT1G28395, AT1G28630, AT1G28650, AT1G28680, AT1G29040, AT1G29090, AT1G29160, AT1G29195, AT1G29290, AT1G29320, AT1G29640, AT1G29660, AT1G29680, AT1G29760, AT1G29770, AT1G29790, AT1G29870, AT1G29951, AT1G29952, AT1G29980,
AT1G30130, AT1G30200, AT1G30280, AT1G30470, AT1G30540, AT1G30720, AT1G30730, AT1G30740, AT1G30755, AT1G30757, AT1G30760, AT1G30780, AT1G30795, AT1G30800, AT1G30820, AT1G30880, AT1G30960, AT1G31175, AT1G31310, AT1G31335, AT1G31410, AT1G31450, AT1G31660, AT1G31780, AT1G31990,
AT1G32172, AT1G32190, AT1G32290, AT1G32360, AT1G32390, AT1G32420, AT1G32520, AT1G32530, AT1G32570, AT1G32580, AT1G32670, AT1G32690, AT1G32740, AT1G32760, AT1G32860, AT1G32890, AT1G33100, AT1G33110, AT1G33250, AT1G33290, AT1G33330, AT1G33360, AT1G33420, AT1G33840, AT1G33860,
AT1G34150, AT1G34200, AT1G34300, AT1G34315, AT1G34405, AT1G34570, AT1G34580, AT1G34630, AT1G34640, AT1G35350, AT1G35420, AT1G35430, AT1G35570, AT1G35780, AT1G36060, AT1G36530, AT1G36940, AT1G36980, AT1G42430, AT1G42480, AT1G42500, AT1G42980, AT1G43245, AT1G43900, AT1G44125,
AT1G44191, AT1G44224, AT1G44780, AT1G44960, AT1G45100, AT1G45110, AT1G47271, AT1G47280, AT1G47310, AT1G47380, AT1G47470, AT1G47530, AT1G47660, AT1G47765, AT1G47860, AT1G47900, AT1G48095, AT1G48100, AT1G48200, AT1G48280, AT1G48490, AT1G48570, AT1G48610, AT1G48750, AT1G48770,
AT1G48840, AT1G48860, AT1G48870, AT1G48960, AT1G48970, AT1G49000, AT1G49170, AT1G49250, AT1G49260, AT1G49330, AT1G49450, AT1G49490, AT1G49500, AT1G49580, AT1G49650, AT1G49750, AT1G49840, AT1G49850, AT1G49870, AT1G49900, AT1G49980, AT1G50040, AT1G50130, AT1G50270, AT1G50450,
AT1G50659, AT1G50920, AT1G51160, AT1G51310, AT1G51350, AT1G51370, AT1G51380, AT1G51540, AT1G51550, AT1G51580, AT1G51650, AT1G51745, AT1G52087, AT1G52140, AT1G52200, AT1G52320, AT1G52330, AT1G52390, AT1G52415, AT1G52510, AT1G52550, AT1G52600, AT1G52750, AT1G52770, AT1G52855,
AT1G53080, AT1G53290, AT1G53330, AT1G53370, AT1G53610, AT1G53620, AT1G53625, AT1G53630, AT1G53633, AT1G53645, AT1G53770, AT1G53785, AT1G54095, AT1G54120, AT1G54200, AT1G54215, AT1G54290, AT1G54590, AT1G54680, AT1G54840, AT1G54920, AT1G54930, AT1G55000, AT1G55030, AT1G55535,
AT1G55890, AT1G55930, AT1G56020, AT1G56060, AT1G56090, AT1G56130, AT1G56140, AT1G56145, AT1G56190, AT1G56210, AT1G56500, AT1G56520, AT1G56540, AT1G57770, AT1G57790, AT1G57810, AT1G58060, AT1G58150, AT1G59710, AT1G59725, AT1G59850, AT1G59860, AT1G59910, AT1G59970, AT1G60020,
AT1G60200, AT1G60230, AT1G60380, AT1G60590, AT1G61260, AT1G61730, AT1G61770, AT1G61850, AT1G61890, AT1G61920, AT1G61930, AT1G62020, AT1G62045, AT1G62050, AT1G62160, AT1G62240, AT1G62330, AT1G62422, AT1G62500, AT1G62510, AT1G62790, AT1G62850, AT1G62870, AT1G62970, AT1G62981,
AT1G63040, AT1G63110, AT1G63300, AT1G63340, AT1G63470, AT1G63535, AT1G63550, AT1G63560, AT1G63810, AT1G63820, AT1G63830, AT1G63850, AT1G63980, AT1G64107, AT1G64140, AT1G64142, AT1G64180, AT1G64190, AT1G64380, AT1G64430, AT1G64450, AT1G64500, AT1G64530, AT1G64560, AT1G64583,
AT1G64618, AT1G65030, AT1G65070, AT1G65200, AT1G65230, AT1G65240, AT1G65385, AT1G65710, AT1G65760, AT1G65950, AT1G66130, AT1G66190, AT1G66480, AT1G66610, AT1G66780, AT1G66810, AT1G66820, AT1G66890, AT1G67035, AT1G67050, AT1G67328, AT1G67340, AT1G67420, AT1G67460, AT1G67570,
AT1G67590, AT1G67700, AT1G67750, AT1G67792, AT1G67860, AT1G67865, AT1G67890, AT1G67930, AT1G68110, AT1G68200, AT1G68220, AT1G68360, AT1G68390, AT1G68440, AT1G68500, AT1G68850, AT1G68945, AT1G69485, AT1G69587, AT1G69900, AT1G69910, AT1G69950, AT1G70000, AT1G70150, AT1G70350,
AT1G70420, AT1G70550, AT1G70570, AT1G70620, AT1G70750, AT1G70770, AT1G70990, AT1G71140, AT1G71170, AT1G71180, AT1G71280, AT1G71370, AT1G71480, AT1G71500, AT1G71690, AT1G71700, AT1G71730, AT1G71850, AT1G71865, AT1G71910, AT1G71950, AT1G71970, AT1G72010, AT1G72100, AT1G72120,
AT1G72125, AT1G72170, AT1G72180, AT1G72210, AT1G72270, AT1G72290, AT1G72340, AT1G72350, AT1G72460, AT1G72500, AT1G72530, AT1G72790, AT1G72800, AT1G72810, AT1G72855, AT1G73110, AT1G73320, AT1G73480, AT1G73550, AT1G73560, AT1G73570, AT1G73620, AT1G73710, AT1G73740, AT1G73810,
AT1G73820, AT1G73875, AT1G73885, AT1G73940, AT1G74060, AT1G74150, AT1G74330, AT1G74410, AT1G74470, AT1G74510, AT1G74730, AT1G74780, AT1G74790, AT1G75000, AT1G75050, AT1G75160, AT1G75230, AT1G75360, AT1G75388, AT1G75460, AT1G75530, AT1G75550, AT1G75590, AT1G75610, AT1G75710,
AT1G75810, AT1G75870, AT1G75890, AT1G75900, AT1G75960, AT1G76070, AT1G76120, AT1G76210, AT1G76250, AT1G76270, AT1G76360, AT1G76380, AT1G76580, AT1G76600, AT1G76630, AT1G76720, AT1G76800, AT1G76878, AT1G76880, AT1G76911, AT1G76920, AT1G76970, AT1G77060, AT1G77122, AT1G77200,
AT1G77260, AT1G77280, AT1G77310, AT1G77370, AT1G77400, AT1G77460, AT1G77550, AT1G77680, AT1G77730, AT1G77790, AT1G77855, AT1G78110, AT1G78210, AT1G78230, AT1G78265, AT1G78280, AT1G78310, AT1G78400, AT1G78410, AT1G78450, AT1G78620, AT1G78640, AT1G78810, AT1G78820, AT1G78830,
AT1G78910, AT1G78995, AT1G79020, AT1G79070, AT1G79160, AT1G79245, AT1G79260, AT1G79420, AT1G79470, AT1G79520, AT1G79620, AT1G79630, AT1G79870, AT1G79915, AT1G80030, AT1G80130, AT1G80140, AT1G80180, AT1G80230, AT1G80325, AT1G80450, AT1G80470, AT1G80540, AT1G80580, AT1G80610,
AT1G80750, AT1G80850, AT1G80950, AT1G80990, AT2G01008, AT2G01010, AT2G01020, AT2G01023, AT2G01080, AT2G01210, AT2G01220, AT2G01275, AT2G01330, AT2G01410, AT2G01480, AT2G01610, AT2G01680, AT2G01690, AT2G01710, AT2G01810, AT2G01920, AT2G02061, AT2G02148, AT2G02370, AT2G02410,
AT2G02570, AT2G02590, AT2G02970, AT2G03010, AT2G03140, AT2G03240, AT2G03250, AT2G03850, AT2G04090, AT2G04150, AT2G04190, AT2G04235, AT2G04378, AT2G04680, AT2G04790, AT2G05040, AT2G05580, AT2G05680, AT2G05790, AT2G05810, AT2G05812, AT2G05910, AT2G05920, AT2G06000, AT2G06040,
AT2G06540, AT2G06822, AT2G06840, AT2G07160, AT2G07180, AT2G07711, AT2G07811, AT2G08986, AT2G10330, AT2G11005, AT2G11220, AT2G11890, AT2G12408, AT2G12462, AT2G12646, AT2G12930, AT2G13110, AT2G13422, AT2G13440, AT2G13550, AT2G13990, AT2G14550, AT2G14760, AT2G14860, AT2G14878,
AT2G14910, AT2G15300, AT2G15420, AT2G15440, AT2G15580, AT2G15610, AT2G15630, AT2G15695, AT2G15880, AT2G15900, AT2G15980, AT2G16050, AT2G16200, AT2G16510, AT2G16710, AT2G16760, AT2G17030, AT2G17110, AT2G17350, AT2G17630, AT2G17670, AT2G17705, AT2G17850, AT2G17860, AT2G17880,
AT2G17930, AT2G18100, AT2G18245, AT2G18400, AT2G18480, AT2G18620, AT2G18670, AT2G18740, AT2G18820, AT2G18900, AT2G18910, AT2G19120, AT2G19180, AT2G19410, AT2G19572, AT2G19610, AT2G19660, AT2G19780, AT2G20010, AT2G20030, AT2G20050, AT2G20100, AT2G20110, AT2G20230, AT2G20350,
AT2G20560, AT2G20670, AT2G20760, AT2G20780, AT2G20920, AT2G20950, AT2G21130, AT2G21180, AT2G21190, AT2G21230, AT2G21237, AT2G21290, AT2G21380, AT2G21480, AT2G21780, AT2G22270, AT2G22335, AT2G22460, AT2G22530, AT2G22590, AT2G22600, AT2G22660, AT2G22790, AT2G22900, AT2G23060,
AT2G23070, AT2G23100, AT2G23300, AT2G23390, AT2G23540, AT2G23672, AT2G23690, AT2G23755, AT2G24020, AT2G24060, AT2G24255, AT2G24310, AT2G24330, AT2G24395, AT2G24420, AT2G24550, AT2G24560, AT2G24580, AT2G24791, AT2G24945, AT2G25130, AT2G25250, AT2G25320, AT2G25450, AT2G25460,
AT2G25560, AT2G25605, AT2G25625, AT2G25730, AT2G25760, AT2G25790, AT2G25800, AT2G26135, AT2G26270, AT2G26520, AT2G26730, AT2G26840, AT2G27080, AT2G27130, AT2G27180, AT2G27260, AT2G27290, AT2G27310, AT2G27430, AT2G27505, AT2G27580, AT2G27830, AT2G28080, AT2G28200, AT2G28450,
AT2G28570, AT2G28600, AT2G28780, AT2G28790, AT2G28810, AT2G28920, AT2G29070, AT2G29660, AT2G29670, AT2G29770, AT2G29800, AT2G29810, AT2G29970, AT2G30300, AT2G30320, AT2G30550, AT2G30560, AT2G30600, AT2G30620, AT2G30960, AT2G31018, AT2G31210, AT2G31410, AT2G31460, AT2G31585,
AT2G31920, AT2G31945, AT2G31990, AT2G32150, AT2G32170, AT2G32200, AT2G32220, AT2G32350, AT2G32415, AT2G32490, AT2G32600, AT2G32750, AT2G33000, AT2G33006, AT2G33180, AT2G33250, AT2G33320, AT2G33550, AT2G33620, AT2G33680, AT2G33793, AT2G33830, AT2G33845, AT2G33847, AT2G34010,
AT2G34140, AT2G34355, AT2G34380, AT2G34510, AT2G34540, AT2G34585, AT2G34740, AT2G34810, AT2G34820, AT2G34970, AT2G35040, AT2G35075, AT2G35260, AT2G35390, AT2G35430, AT2G35540, AT2G35570, AT2G35580, AT2G35640, AT2G35658, AT2G35859, AT2G35900, AT2G35920, AT2G35945, AT2G36026,
AT2G36030, AT2G36090, AT2G36210, AT2G36220, AT2G36240, AT2G36295, AT2G36320, AT2G36330, AT2G36470, AT2G36480, AT2G36485, AT2G36670, AT2G36950, AT2G37000, AT2G37035, AT2G37110, AT2G37140, AT2G37220, AT2G37310, AT2G37370, AT2G37400, AT2G37440, AT2G37470, AT2G37530, AT2G37660,
AT2G37670, AT2G37690, AT2G37730, AT2G37780, AT2G37830, AT2G37880, AT2G37950, AT2G37960, AT2G37980, AT2G38070, AT2G38090, AT2G38100, AT2G38330, AT2G38480, AT2G38500, AT2G38510, AT2G38520, AT2G38640, AT2G38820, AT2G39020, AT2G39300, AT2G39520, AT2G39870, AT2G39975, AT2G39980,
AT2G40020, AT2G40085, AT2G40130, AT2G40230, AT2G40240, AT2G40400, AT2G40420, AT2G40450, AT2G40640, AT2G40760, AT2G40765, AT2G40920, AT2G41040, AT2G41130, AT2G41160, AT2G41225, AT2G41400, AT2G41410, AT2G41640, AT2G41750, AT2G41770, AT2G41810, AT2G41870, AT2G41905, AT2G41990,
AT2G42020, AT2G42040, AT2G42050, AT2G42080, AT2G42150, AT2G42290, AT2G42300, AT2G42350, AT2G42360, AT2G42450, AT2G42650, AT2G42720, AT2G42760, AT2G42770, AT2G43090, AT2G43110, AT2G43140, AT2G43150, AT2G43235, AT2G43260, AT2G43370, AT2G43460, AT2G43540, AT2G43620, AT2G43720,
AT2G43800, AT2G44060, AT2G44130, AT2G44255, AT2G44390, AT2G44410, AT2G44430, AT2G44530, AT2G44578, AT2G44600, AT2G44630, AT2G44735, AT2G44798, AT2G44870, AT2G44925, AT2G44940, AT2G45040, AT2G45460, AT2G45530, AT2G45590, AT2G45600, AT2G45610, AT2G45620, AT2G45630, AT2G45685,
AT2G45720, AT2G45750, AT2G45870, AT2G46160, AT2G46250, AT2G46300, AT2G46320, AT2G46490, AT2G46630, AT2G46735, AT2G46900, AT2G46915, AT2G46930, AT2G46940, AT2G46995, AT2G47020, AT2G47050, AT2G47150, AT2G47250, AT2G47310, AT2G47360, AT2G47440, AT2G47480, AT2G47550, AT2G47560,
AT2G47680, AT2G47710, AT2G47844, AT2G47870, AT2G47890, AT2G47960, AT2G47970, AT2G48030, AT2G48080, AT2G48100, AT2G48160, AT3G01085, AT3G01360, AT3G01380, AT3G01400, AT3G01430, AT3G01450, AT3G01472, AT3G01490, AT3G01516, AT3G01560, AT3G01630, AT3G01690, AT3G01705, AT3G01730,
AT3G01750, AT3G01820, AT3G01850, AT3G01920, AT3G02065, AT3G02100, AT3G02420, AT3G02430, AT3G02610, AT3G02640, AT3G02650, AT3G02690, AT3G02740, AT3G02760, AT3G02790, AT3G02910, AT3G03000, AT3G03140, AT3G03160, AT3G03180, AT3G03240, AT3G03280, AT3G03440, AT3G03460, AT3G03550,
AT3G03680, AT3G03890, AT3G03920, AT3G03980, AT3G03990, AT3G04010, AT3G04040, AT3G04050, AT3G04140, AT3G04160, AT3G04350, AT3G04490, AT3G04500, AT3G04590, AT3G04600, AT3G04640, AT3G04930, AT3G05170, AT3G05220, AT3G05250, AT3G05470, AT3G05545, AT3G05570, AT3G05625, AT3G05937,
AT3G05990, AT3G06130, AT3G06150, AT3G06200, AT3G06410, AT3G06460, AT3G06470, AT3G06570, AT3G06590, AT3G06665, AT3G06750, AT3G06770, AT3G06780, AT3G06840, AT3G06880, AT3G07120, AT3G07195, AT3G07215, AT3G07250, AT3G07290, AT3G07310, AT3G07340, AT3G07350, AT3G07440, AT3G07510,
AT3G07540, AT3G07565, AT3G07570, AT3G07870, AT3G07910, AT3G08030, AT3G08530, AT3G08630, AT3G08640, AT3G08680, AT3G08870, AT3G08960, AT3G09000, AT3G09030, AT3G09060, AT3G09160, AT3G09180, AT3G09320, AT3G09430, AT3G09540, AT3G09570, AT3G09580, AT3G09630, AT3G09670, AT3G09690,
AT3G09735, AT3G09750, AT3G09890, AT3G09915, AT3G09930, AT3G09980, AT3G10030, AT3G10040, AT3G10130, AT3G10300, AT3G10350, AT3G10470, AT3G10530, AT3G10720, AT3G10760, AT3G10810, AT3G10820, AT3G10986, AT3G11100, AT3G11250, AT3G11420, AT3G11450, AT3G11460, AT3G11580, AT3G11591,
AT3G11640, AT3G11690, AT3G11760, AT3G11920, AT3G11960, AT3G11964, AT3G12030, AT3G12050, AT3G12100, AT3G12130, AT3G12260, AT3G12350, AT3G12440, AT3G12502, AT3G12710, AT3G12860, AT3G12870, AT3G12970, AT3G13030, AT3G13070, AT3G13140, AT3G13160, AT3G13175, AT3G13225, AT3G13430,
AT3G13440, AT3G13560, AT3G13660, AT3G13700, AT3G13740, AT3G13760, AT3G13780, AT3G13820, AT3G13882, AT3G13965, AT3G13980, AT3G14060, AT3G14067, AT3G14075, AT3G14172, AT3G14205, AT3G14220, AT3G14240, AT3G14320, AT3G14390, AT3G14480, AT3G14510, AT3G14540, AT3G14920, AT3G15010,
AT3G15110, AT3G15180, AT3G15200, AT3G15250, AT3G15260, AT3G15300, AT3G15357, AT3G15470, AT3G15520, AT3G15530, AT3G15640, AT3G15680, AT3G15700, AT3G15780, AT3G15920, AT3G16175, AT3G16280, AT3G16330, AT3G16350, AT3G16510, AT3G16530, AT3G16850, AT3G17090, AT3G17100, AT3G17110,
AT3G17130, AT3G17150, AT3G17460, AT3G17580, AT3G17670, AT3G17720, AT3G17780, AT3G17800, AT3G17830, AT3G17890, AT3G17950, AT3G18050, AT3G18060, AT3G18145, AT3G18170, AT3G18190, AT3G18230, AT3G18235, AT3G18310, AT3G18360, AT3G18560, AT3G18800, AT3G18930, AT3G18950, AT3G19010,
AT3G19030, AT3G19035, AT3G19080, AT3G19100, AT3G19120, AT3G19274, AT3G19320, AT3G19440, AT3G19480, AT3G19500, AT3G19508, AT3G19520, AT3G19550, AT3G19680, AT3G19690, AT3G19800, AT3G19895, AT3G20015, AT3G20160, AT3G20390, AT3G20460, AT3G20541, AT3G20640, AT3G20820, AT3G20975,
AT3G20978, AT3G20990, AT3G21100, AT3G21215, AT3G21290, AT3G21300, AT3G21352, AT3G21380, AT3G21530, AT3G21610, AT3G21660, AT3G21690, AT3G21755, AT3G21781, AT3G22040, AT3G22070, AT3G22072, AT3G22100, AT3G22121, AT3G22230, AT3G22410, AT3G22440, AT3G22490, AT3G22560, AT3G22800,
AT3G22968, AT3G22970, AT3G23170, AT3G23245, AT3G23450, AT3G23600, AT3G23750, AT3G23900, AT3G23940, AT3G24040, AT3G24070, AT3G24250, AT3G24480, AT3G24506, AT3G24600, AT3G24780, AT3G24860, AT3G25030, AT3G25060, AT3G25160, AT3G25240, AT3G25290, AT3G25430, AT3G25495, AT3G25577,
AT3G25590, AT3G25600, AT3G25660, AT3G25700, AT3G25790, AT3G25805, AT3G25840, AT3G25870, AT3G25950, AT3G26130, AT3G26147, AT3G26370, AT3G26510, AT3G26580, AT3G26590, AT3G26610, AT3G26700, AT3G26720, AT3G26770, AT3G26775, AT3G26920, AT3G26950, AT3G26990, AT3G27130, AT3G27180,
AT3G27250, AT3G27270, AT3G27330, AT3G27416, AT3G27700, AT3G27880, AT3G28200, AT3G28270, AT3G28320, AT3G28330, AT3G28500, AT3G28720, AT3G28840, AT3G28950, AT3G29033, AT3G29260, AT3G29300, AT3G29310, AT3G29330, AT3G29375, AT3G29644, AT3G29776, AT3G30380, AT3G30415, AT3G30456,
AT3G30520, AT3G30750, AT3G32465, AT3G33055, AT3G33058, AT3G33081, AT3G33103, AT3G33530, AT3G33575, AT3G36659, AT3G41761, AT3G41768, AT3G41979, AT3G42060, AT3G42100, AT3G42660, AT3G42718, AT3G42860, AT3G42950, AT3G43110, AT3G43230, AT3G43430, AT3G43520, AT3G43540, AT3G43583,
AT3G43660, AT3G43690, AT3G43850, AT3G44140, AT3G44150, AT3G44190, AT3G44220, AT3G44326, AT3G44380, AT3G44400, AT3G44430, AT3G44610, AT3G44705, AT3G44800, AT3G44830, AT3G44950, AT3G45210, AT3G45230, AT3G45256, AT3G45310, AT3G45443, AT3G45660, AT3G45680, AT3G45720, AT3G45740,
AT3G45770, AT3G45880, AT3G45900, AT3G45965, AT3G46080, AT3G46110, AT3G46280, AT3G46340, AT3G46540, AT3G46570, AT3G46850, AT3G46990, AT3G47030, AT3G47070, AT3G47380, AT3G47550, AT3G47610, AT3G47670, AT3G47800, AT3G47830, AT3G47890, AT3G47910, AT3G48120, AT3G48240, AT3G48490,
AT3G48510, AT3G48550, AT3G48600, AT3G48800, AT3G48860, AT3G48950, AT3G48960, AT3G48980, AT3G49051, AT3G49060, AT3G49200, AT3G49210, AT3G49220, AT3G49320, AT3G49350, AT3G49370, AT3G49400, AT3G49490, AT3G49560, AT3G49640, AT3G49645, AT3G49820, AT3G49890, AT3G49900, AT3G49950,
AT3G50120, AT3G50140, AT3G50190, AT3G50230, AT3G50250, AT3G50340, AT3G50370, AT3G50390, AT3G50420, AT3G50590, AT3G50685, AT3G50790, AT3G50800, AT3G50860, AT3G50880, AT3G51110, AT3G51180, AT3G51190, AT3G51210, AT3G51290, AT3G51510, AT3G51560, AT3G51620, AT3G51660, AT3G51720,
AT3G51870, AT3G51890, AT3G51990, AT3G52105, AT3G52155, AT3G52260, AT3G52390, AT3G52440, AT3G52460, AT3G52470, AT3G52480, AT3G52500, AT3G52605, AT3G52610, AT3G52710, AT3G52730, AT3G52760, AT3G52860, AT3G52870, AT3G52960, AT3G53040, AT3G53140, AT3G53380, AT3G53430, AT3G53560,
AT3G53580, AT3G53600, AT3G53630, AT3G53730, AT3G53840, AT3G53930, AT3G53940, AT3G53950, AT3G53960, AT3G54130, AT3G54200, AT3G54240, AT3G54290, AT3G54366, AT3G54390, AT3G54510, AT3G54630, AT3G54750, AT3G54940, AT3G55020, AT3G55350, AT3G55390, AT3G55420, AT3G55430, AT3G55580,
AT3G55690, AT3G55700, AT3G55720, AT3G55760, AT3G55780, AT3G55840, AT3G56030, AT3G56060, AT3G56140, AT3G56200, AT3G56360, AT3G56460, AT3G56810, AT3G56830, AT3G56880, AT3G57010, AT3G57070, AT3G57100, AT3G57120, AT3G57210, AT3G57220, AT3G57400, AT3G57500, AT3G57540, AT3G57830,
AT3G57980, AT3G57990, AT3G58020, AT3G58140, AT3G58180, AT3G58450, AT3G58470, AT3G58610, AT3G58630, AT3G58660, AT3G58760, AT3G58795, AT3G59052, AT3G59068, AT3G59080, AT3G59300, AT3G59540, AT3G59630, AT3G59640, AT3G59710, AT3G59890, AT3G59940, AT3G59980, AT3G60110, AT3G60180,
AT3G60200, AT3G60238, AT3G60260, AT3G60270, AT3G60300, AT3G60320, AT3G60340, AT3G60410, AT3G60440, AT3G60480, AT3G60680, AT3G60690, AT3G60730, AT3G60780, AT3G60860, AT3G60897, AT3G60910, AT3G60966, AT3G60980, AT3G61020, AT3G61180, AT3G61260, AT3G61310, AT3G61490, AT3G61550,
AT3G61660, AT3G61670, AT3G61678, AT3G61680, AT3G61690, AT3G61750, AT3G61790, AT3G61800, AT3G61820, AT3G61870, AT3G61920, AT3G61930, AT3G62000, AT3G62140, AT3G62160, AT3G62260, AT3G62310, AT3G62360, AT3G62370, AT3G62560, AT3G62570, AT3G62590, AT3G62620, AT3G62710, AT3G63020,
AT3G63070, AT3G63095, AT3G63220, AT3G63390, AT4G00030, AT4G00238, AT4G00300, AT4G00350, AT4G00390, AT4G00590, AT4G00840, AT4G00870, AT4G00890, AT4G00905, AT4G01000, AT4G01040, AT4G01110, AT4G01150, AT4G01200, AT4G01310, AT4G01328, AT4G01400, AT4G01410, AT4G01505, AT4G01575,
AT4G01590, AT4G01670, AT4G01730, AT4G01810, AT4G01860, AT4G01865, AT4G01870, AT4G01985, AT4G02040, AT4G02090, AT4G02100, AT4G02340, AT4G02360, AT4G02370, AT4G02425, AT4G02820, AT4G02940, AT4G03010, AT4G03100, AT4G03150, AT4G03460, AT4G03480, AT4G03600, AT4G03820, AT4G03890,
AT4G03965, AT4G04340, AT4G04760, AT4G04925, AT4G04972, AT4G05030, AT4G05060, AT4G05070, AT4G05090, AT4G05150, AT4G05160, AT4G05400, AT4G06497, AT4G06550, AT4G06571, AT4G06700, AT4G07520, AT4G07825, AT4G07931, AT4G07950, AT4G08035, AT4G08091, AT4G08145, AT4G08710, AT4G08850,
AT4G08867, AT4G08960, AT4G09160, AT4G09170, AT4G09580, AT4G09587, AT4G09630, AT4G09670, AT4G09810, AT4G09830, AT4G10030, AT4G10170, AT4G10450, AT4G10630, AT4G10650, AT4G10750, AT4G10925, AT4G10950, AT4G11020, AT4G11040, AT4G11211, AT4G11230, AT4G11300, AT4G11320, AT4G11375,
AT4G11430, AT4G11655, AT4G11790, AT4G11870, AT4G12010, AT4G12050, AT4G12060, AT4G12240, AT4G12360, AT4G12450, AT4G12710, AT4G12915, AT4G12950, AT4G12980, AT4G13000, AT4G13010, AT4G13100, AT4G13110, AT4G13270, AT4G13370, AT4G13505, AT4G13630, AT4G13710, AT4G13720, AT4G14100,
AT4G14104, AT4G14190, AT4G14226, AT4G14230, AT4G14240, AT4G14301, AT4G14720, AT4G14730, AT4G14740, AT4G14900, AT4G14970, AT4G15030, AT4G15080, AT4G15120, AT4G15240, AT4G15260, AT4G15390, AT4G15470, AT4G15620, AT4G15730, AT4G15755, AT4G15810, AT4G15820, AT4G15890, AT4G15980,
AT4G16070, AT4G16140, AT4G16141, AT4G16150, AT4G16190, AT4G16267, AT4G16380, AT4G16410, AT4G16460, AT4G16490, AT4G16530, AT4G16563, AT4G16610, AT4G16640, AT4G16670, AT4G16750, AT4G16790, AT4G16980, AT4G17310, AT4G17410, AT4G17420, AT4G17440, AT4G17540, AT4G17680, AT4G17790,
AT4G17800, AT4G17810, AT4G17840, AT4G17914, AT4G17940, AT4G17950, AT4G17975, AT4G18300, AT4G18335, AT4G18380, AT4G18400, AT4G18460, AT4G18520, AT4G18570, AT4G18650, AT4G18660, AT4G18670, AT4G18940, AT4G18950, AT4G19010, AT4G19150, AT4G19190, AT4G19239, AT4G19240, AT4G19270
